# MSaapppaa

Organism: Caenorhabditis elegans
Source: WormBase anatomy annotations

Embryonic cell of pedigree MSaapppaa.

Genes expressed here (3):
- egl-18 (Putative transcription factor egl-18): WBPaper00004833
- elt-6 (Transcription factor elt-6): WBPaper00004833
- hlh-1 (Myoblast determination protein 1 homolog): WBPaper00001358

Identifier: WBbt:0006195
Parent terms: is a body wall muscle cell from MS lineage; is a embryonic cell; is a VML muscle
